Gene set: S-methyltransferase activity
Species: Homo sapiens
Database: Harmonizome dataset GO Molecular Function Annotations 2025
Description: Catalysis of the transfer of a methyl group to the sulfur atom of an acceptor molecule. (Gene Ontology, GO_0008172)
Link: http://amigo.geneontology.org/amigo/term/GO:0008172
Set type: molecular function
Association: gene-molecular function associations from curated gene annotations
Measurement: association by literature curation

Genes (10):
ASMT, BHMT, BHMT2, DNMT3A, KMT2A, MGMT, MTR, TMT1A, TMT1B, TPMT
